Disease: ectodermal dysplasia 10B
Species: Rattus norvegicus
Database: Rat Genome Database disease ontology annotations
Description: A hypohidrotic ectodermal dysplasia that has material basis in homozygous or compound heterozygous mutation in the EDAR gene on chromosome 2q13.
Identifier: DOID:0111665
Synonyms: AUTOSOMAL RECESSIVE HYPOHIDROTIC ECTODERMAL DYSPLASIA SYNDROME; ECTD10B; ectodermal dysplasia 10B, hypohidrotic/hair/nail type, autosomal recessive; ECTODERMAL DYSPLASIA 10B, HYPOHIDROTIC/HAIR/TOOTH TYPE, AUTOSOMAL RECESSIVE; EDA
Parent terms: is a autosomal recessive disease; is a hypohidrotic ectodermal dysplasia
Evidence codes: ISO sequence orthology

Genes annotated directly (2):
- Edar (ectodysplasin-A receptor): ISO from CTD; ISO from OMIM; ISO from ClinVar PMID:28492532
- Edaradd (EDAR associated via death domain): ISO from CTD; ISO from ClinVar PMID:25741868
